Organism: Canis lupus familiaris
Source: miRDB v6.0
Method: targets predicted by MirTarget, scored from 50 to 100; a score above 80 is most likely real

Predicted targets, score 80 to 90 (61):
GPR22, ORC4, TRPC5OS, CHST14, C31H21orf91, RELN, AKAP5, PPP2R2B, CCDC6, PKP1, ZCCHC4, EBF2, ABI1, SERPINA9, SAMD15, ABR, GLTP, ZDHHC7, NID1, NOL11, BPNT2, ARHGAP20, SLC5A3, FBXO40, IARS2,
NPAT, PIGT, KCNK2, GPBP1, PNISR, SGMS1, TSLIG3A, ARHGEF6, RAD51D, TMEM178B, SNX18, CTTNBP2NL, PDCD6IP, ZFP90, CDKN2AIP, TRIM66, RAP2A, SPSB2, ASAP1, CCNG2, POGK, IKZF2, ERG, DDX5, HCFC2,
NELL2, TM2D2, PLPPR4, SACK1B, CDC50A, KLF3, CFAP96, KRT39, ATP12A, BLOC1S5, PIGF

Predicted targets, score 90 to 100 (32):
- ABHD5 (abhydrolase domain containing 5, lysophosphatidic acid acyltransferase)
- ARF6 (ADP ribosylation factor 6)
- ATP11A (ATPase phospholipid transporting 11A)
- ATP2A2 (ATPase sarcoplasmic/endoplasmic reticulum Ca2+ transporting 2)
- C35H6orf62 (chromosome 35 C6orf62 homolog)
- CLCF1 (cardiotrophin like cytokine factor 1)
- CTDP1 (CTD phosphatase subunit 1)
- DENND10 (DENN domain containing 10)
- DLD (dihydrolipoamide dehydrogenase)
- DNAJC1 (DnaJ heat shock protein family (Hsp40) member C1)
- ELF1 (E74 like ETS transcription factor 1)
- EML4 (EMAP like 4)
- GPATCH2L (G-patch domain containing 2 like)
- GRM5 (glutamate metabotropic receptor 5)
- GTF2H1 (general transcription factor IIH subunit 1)
- KALRN (kalirin RhoGEF kinase)
- KDM3A (lysine demethylase 3A)
- LIN54 (lin-54 DREAM MuvB core complex component)
- LOC487974 (myotubularin-related protein 12-like)
- NIPBL (NIPBL cohesin loading factor)
- POLH (DNA polymerase eta)
- PPP2R3A (protein phosphatase 2 regulatory subunit B''alpha)
- RASAL2 (RAS protein activator like 2)
- RPRD2 (regulation of nuclear pre-mRNA domain containing 2)
- SESN3 (sestrin 3)
- SKA3 (spindle and kinetochore associated complex subunit 3)
- SPRY1 (sprouty RTK signaling antagonist 1)
- TEAD1 (TEA domain transcription factor 1)
- TMEM217 (transmembrane protein 217)
- TOX (thymocyte selection associated high mobility group box)
- TTC14 (tetratricopeptide repeat domain 14)
- ZNF804B (zinc finger protein 804B)

Transcript models since retired from RefSeq, score 80 or more (177):
XM_005636639, XM_005623765, XM_844360, XM_014116825, XM_014108931, XM_005640597, XM_014118118, XM_014122604, XM_014115744, XM_005636640, XM_005623766, XM_014108934, XM_014108932, XM_014111001, XM_014118170, XM_014115401, XM_014114417, XM_014110607, XM_014115101, XM_014118119, XM_014110778, XM_005632636, XM_005631555, XM_014121994, XM_003434578,
XM_005638773, XM_005627037, XM_014108140, XM_532252, XM_014110148, XM_014122602, XM_014114809, XM_005626529, XM_005627039, XM_014110605, XM_005620781, XM_005637443, XM_005627034, XM_005638775, XM_014110006, XM_014107369, XM_005636721, XM_014111895, XM_014111898, XM_014115104, XM_005622571, XM_014120446, XM_014107340, XM_005640258, XM_014120337,
XM_005638737, XM_014115740, XM_014111894, XM_005640596, XM_005627035, XM_014110864, XM_014111090, XM_014110146, XM_014120160, XM_005639579, XM_005639576, XM_014121374, XM_014111716, XM_535940, XM_014120161, XM_014114374, XM_014107675, XM_005639580, XM_534777, XM_014110999, XM_014108752, XM_014122486, XM_005641699, XM_014115745, XM_005637462,
XM_005634944, XM_014121993, XM_005631967, XM_005615770, XM_005639578, XM_014113430, XM_014115743, XM_014110779, XM_014122784, XM_005622570, XM_539311, XM_005623767, XM_005630865, XM_014122601, XM_014111002, XM_014122747, XM_005625814, XM_014120448, XM_540382, XM_014110606, XM_005627492, XM_014122781, XM_014120164, XM_014118634, XM_536559,
XM_005617358, XM_014109282, XM_005619382, XM_537544, XM_014110007, XM_014108935, XM_533883, XM_014111000, XM_014111896, XM_014110147, XM_014109163, XM_005638007, XM_014108699, XM_845216, XM_014116827, XM_005630946, XM_005633758, XM_014115746, XM_014111089, XM_014115741, XM_014121700, XM_005639456, XM_014122746, XM_014108936, XM_005639457,
XM_014110608, XM_005620883, XM_536035, XM_005640410, XM_856020, XM_005615771, XM_014120567, XM_014120449, XM_005619807, XM_014116585, XM_014118027, XM_014111775, XM_005638006, XM_014116826, XM_005632275, XM_005636638, XM_005633682, XM_534091, XM_014106498, XM_014118471, XM_005636641, XM_005640615, XM_014111091, XM_014116428, XM_856052,
XM_014107368, XM_014115742, XM_014115103, XM_014111087, XM_005631968, XM_014110998, XM_014108933, XM_014120163, XM_014109725, XM_003433561, XM_014111717, XM_005639455, XM_014120447, XM_014110995, XM_003640134, XM_014113584, XM_014118028, XM_014122603, XM_014111714, XM_014106348, XM_014111897, XM_005633380, XM_847417, XM_014111715, XM_014110996,
XM_005639577, XM_014110997

microRNA: cfa-miR-544
